# regulation of intracellular signal transduction (GO:1902531)

Organism: Mus musculus
Source: miEAA, GO Annotations indirect mature

microRNAs (4):
mmu-let-7b-5p, mmu-miR-181a-5p, mmu-miR-340-5p, mmu-miR-34a-5p
